Organism: Schizosaccharomyces pombe
Source: PomBase single-locus phenotype annotations

Genes whose perturbation gives this phenotype (4):
- lam2 (guanyl-nucleotide exchange factor Lam2): lam2delta (deletion, reporter gene assay) PMID:27227887
- gtr2 (RagC/D GTPase Gtr2): gtr2delta (deletion, reporter gene assay) PMID:27227887
- mfm1 (M-factor precursor Mfm1): mfm1-promoter(TR-mut2) (nucleotide_mutation, Not assayed or wild type, reporter gene assay) PMID:9233811; mfm1-promoter(TR-mut1) (nucleotide_mutation, Not assayed or wild type, reporter gene assay) PMID:9233811; mfm1-promoter(TR-mut3) (nucleotide_mutation, Not assayed or wild type, reporter gene assay) PMID:9233811; 2 more
- cgs1 (cAMP-dependent protein kinase regulatory subunit Cgs1): cgs1delta (deletion, reporter gene assay) PMID:10805744

Further genes annotated to more specific terms (2):
- npr2 (Npr2/3 complex subunit Npr2)
- npr3 (Npr2/3 complex subunit Npr3)

Phenotype: decreased transcription during nitrogen starvation
A cellular process phenotype in which transcription occurs to a lower extent than normal when the cell is subject to nitrogen starvation. All genes, or a specific subset of genes, may be affected.
Identifier: FYPO:0005118
Synonyms: decreased transcription during cellular response to nitrogen starvation; decreased transcription during nitrogen depletion; decreased transcription during nitrogen deprivation; decreased transcription during nitrogen limitation; decreased transcription in response to nitrogen starvation; decreased transcriptional response to nitrogen starvation
Parent terms: is a decreased transcription; is a decreased gene expression during nitrogen starvation
Child terms with annotated genes: abolished transcription during nitrogen starvation (4)
